# mitotic spindle astral microtubule

Organism: Gallus gallus
Source: Gene Ontology annotations
Aspect: cellular component
Evidence codes: IBA biological aspect of ancestor; IEA electronic annotation

Any of the mitotic spindle microtubules that radiate in all directions from the spindle poles and are thought to contribute to the forces that separate the poles and position them in relation to the rest of the cell.

Genes annotated directly (4):
- CCSAP (centriole, cilia and spindle associated protein): located in, IEA
- KIF18A (kinesin family member 18A): is active in, IBA
- KIF18B (kinesin family member 18B): is active in, IBA
- NUMA1 (nuclear mitotic apparatus protein 1): located in, IEA

Further genes annotated to more specific terms (2):
- MAPRE3 (microtubule associated protein RP/EB family member 3)
- MAPRE1 (microtubule associated protein RP/EB family member 1)

Identifier: GO:0061673
Parent terms: is a astral microtubule; part of mitotic spindle
Child terms with annotated genes: mitotic spindle astral microtubule end (2)
